PMC4336944-srep08530-s3.xls-3 Halo-JUN Top 20 summary-Unnamed 0 JUN
Homo sapiens, Enrichr library Rummagene transcription factors

Study: PMC4336944
Set type: gene sets mined from supplementary tables of open-access papers
Resource: https://rummagene.com/

Genes (19):
- HNRNPA3 (heterogeneous nuclear ribonucleoprotein A3)
- JUN (Jun proto-oncogene, AP-1 transcription factor subunit)
- PABPC1 (poly(A) binding protein cytoplasmic 1)
- BANF1 (barrier to autointegration nuclear assembly factor 1)
- LIN7C (lin-7 cell polarity scaffold C)
- PABPC3 (poly(A) binding protein cytoplasmic 3)
- MOV10 (Mov10 RNA helicase)
- PABPC4 (poly(A) binding protein cytoplasmic 4)
- DDX5 (DEAD-box helicase 5)
- SSB (small RNA binding exonuclease protection factor La)
- NUCB2 (nucleobindin 2)
- PYM1 (PYM1 exon junction complex associated factor)
- DLG1 (discs large MAGUK scaffold protein 1)
- NONO (non-POU domain containing octamer binding)
- G3BP1 (G3BP stress granule assembly factor 1)
- TJP2 (tight junction protein 2)
- TJP1 (tight junction protein 1)
- MPP7 (MAGUK p55 scaffold protein 7)
- HNRNPA0 (heterogeneous nuclear ribonucleoprotein A0)
